Organism: Mus musculus
Source: Alliance of Genome Resources disease annotations
Evidence codes: IEA electronic annotation; TAS traceable author statement

Associated genes (13):
- mt-Atp6: implicated via orthology, IEA based on mt:ATPase6 (Dme)
- Cox6b2 (cytochrome c oxidase subunit 6B2): implicated via orthology, IEA based on COX12 (Sce)
- Sdhb (succinate dehydrogenase complex, subunit B, iron sulfur (Ip)): implicated via orthology, IEA based on SDH2 (Sce)
- Vars1 (valyl-tRNA synthetase 1): implicated via orthology, IEA based on VAS1 (Sce)
- Tymp (thymidine phosphorylase): implicated via orthology, IEA based on TYMP (Hsa)
- Cox6a2 (cytochrome c oxidase subunit 6A2): implicated via orthology, IEA based on levy (Dme)
- Polg (polymerase (DNA directed), gamma): implicated via orthology, IEA based on POLG (Hsa)
- mt-Nd3: implicated via orthology, IEA based on MT-ND3 (Hsa)
- Opa1: implicated via orthology, IEA based on MGM1 (Sce)
- Cox6b1 (cytochrome c oxidase, subunit 6B1): implicated via orthology, IEA based on COX12 (Sce)
- Cox11 (cytochrome c oxidase assembly protein 11, copper chaperone): implicated via orthology, IEA based on COX11 (Sce)
- Cox6a1 (cytochrome c oxidase subunit 6A1): implicated via orthology, IEA based on levy (Dme)
- Vars2: implicated via orthology, IEA based on VAS1 (Sce)

Shown not to apply (1):
- Atp7a (ATPase, copper transporting, alpha polypeptide): not implicated, TAS (Atp7a<Mo-vbr>) PMID:9342151

Further genes annotated to more specific terms (17):
- Sco2 (SCO2 cytochrome c oxidase assembly protein)
- mt-Nd5
- Sucla2 (succinate-Coenzyme A ligase, ADP-forming, beta subunit)
- Trmu (tRNA 5-methylaminomethyl-2-thiouridylate methyltransferase)
- Tmem70 (transmembrane protein 70)
- Mrm2
- mt-Co3
- Rrm2b (ribonucleotide reductase M2 B (TP53 inducible))
- mt-Tl1
- Cox15 (cytochrome c oxidase assembly protein 15)
- Mtrfr
- Aifm1 (apoptosis-inducing factor, mitochondrion-associated 1)
- Coa5 (cytochrome C oxidase assembly factor 5)
- mt-Nd1
- Aqp4 (aquaporin 4)
- Fbxl4 (F-box and leucine-rich repeat protein 4)
- Coa6 (cytochrome c oxidase assembly factor 6)

Disease: mitochondrial encephalomyopathy
A heterogenous group of disorders characterized by alterations of mitochondrial metabolism that result in muscle and nervous system dysfunction. These are often multisystemic and vary considerably in age at onset (usually in the first or second decade of life), distribution of affected muscles, severity, and course. (From Adams et al., Principles of Neurology, 6th ed, pp984-5)
Identifier: DOID:890
Synonyms: mitochondrial encephalomyopathies
Parent terms: is a mitochondrial myopathy; is a Metabolic Brain Diseases
Child terms with annotated genes: COX deficiency, infantile mitochondrial myopathy (4); mitochondrial complex V (ATP synthase) deficiency nuclear type 2 (1); Alpers-Huttenlocher syndrome (2); mitochondrial DNA depletion syndrome 5 (1); mitochondrial DNA depletion syndrome 8A (1); mitochondrial DNA depletion syndrome 13 (1); mitochondrial DNA depletion syndrome 14 (1); combined oxidative phosphorylation deficiency 7 (1); combined oxidative phosphorylation deficiency 6 (1); MERRF Syndrome (1); MELAS syndrome (5)
